Nephrotic syndrome, idiopathic, steroid-resistant
Homo sapiens, Comparative Toxicogenomics Database

Identifier: MESH:C536404

Marker or mechanism genes (4):
- NPHS2 (NPHS2 stomatin family member, podocin): PMID 21171529, 24509478
- NUP205 (nucleoporin 205): PMID 26878725
- NUP93 (nucleoporin 93): PMID 26878725
- XPO5 (exportin 5): PMID 26878725
